# atrial heart septal defect

Organism: Homo sapiens
Source: Harmonizome dataset DISEASES Curated Gene-Disease Association Evidence Scores
Set type: disease
Association: gene-disease associations by integrating evidence from manual literature curation
Measurement: association by literature curation

Xref MGI. (Human Disease Ontology, DOID_1882)

Genes (8):
- MYH6 (myosin heavy chain 6)
- TLL1 (tolloid like 1)
- GATA4 (GATA binding protein 4)
- CITED2 (Cbp/p300 interacting transactivator with ED-rich tail 2)
- ACTC1 (actin alpha cardiac muscle 1)
- NKX2-5 (NK2 homeobox 5)
- TBX20 (T-box transcription factor 20)
- GATA6 (GATA binding protein 6)
